Organism: Homo sapiens
Source: Harmonizome dataset GeneRIF Biological Term Annotations
Set type: biological term
Association: gene-biological term associations from literature-supported statements describing functions of genes
Measurement: association by literature curation

Genes (146):
PAX2, CEBPB, COMT, AREG, AGRN, MPO, DPP3, MYC, TAOK1, PML, MAPT, HAVCR1, PAX8, HBB, TMEM231, CDKN2A, S1PR3, GNE, AMFR, STUB1, CHST1, TCHHL1, TRIO, PARK7, LHCGR,
TMC6, IFI27, GCSAM, TRPM2, EMD, GDF9, ATG16L1, XPO1, ACO1, APOE, NRG1, SMAD1, ZEB2, ADORA2A, SLC25A31, CD274, MAPRE1, DAP, HTT, EPDR1, MME, EXOG, DACH1, LOC643387, KDM6A,
NDC80, SERPINA1, VCAN, APLN, TSC22D1, PDHA1, LEP, GHRL, CYGB, PAWR, PTK2B, FBXW7, DNA2, S1PR1, NRAS, CBL, GATA4, RBM28, DCX, RECQL, SIRT1, BRK1, DTNBP1, TNF, EPB41L3,
APLNR, KCNH2, POLG, DNAAF5, MYCN, NLRP3, APP, GHSR, LYAR, TGFBR1, CDK5RAP2, B2M, TRRAP, PKP2, SF3B4, CD244, VHL, FMR1, NR3C1, SF3B2, AMH, NAV1, SLC6A3, CD34, TGFBR2,
PTH1R, ENDOG, DCD, DNAJB6, POMC, ATM, NGF, BRAF, SALL2, RAB11B, SLC27A1, BRCA1, DDX4, MTOR, ESR1, PGAP1, BDKRB2, C3, COL1A1, CD48, MIR125A, ZNF804A, MC4R, RAB1A, NEDD8,
SERPINC1, QKI, LCP1, PROP1, BCORL1, GC, VIM, STAT3, TERT, KIF17, MTHFR, UBC, EIF6, E2F3, RHBDF2, HSPA4, SORCS1, KLF4, TRPV6, SRC, VASP

Gene set: growing
